# luteinizing hormone signaling pathway

Organism: Sus scrofa
Source: Gene Ontology annotations
Aspect: biological process
Evidence codes: IBA biological aspect of ancestor; IEA electronic annotation; ISS sequence or structural similarity

A G protein-coupled receptor signaling pathway initiated by luteinizing hormone binding to its receptor on the surface of a target cell, and ending with the regulation of a downstream cellular process.

Genes annotated directly (2):
- LHB (luteinizing hormone subunit beta): involved in, IBA
- LHCGR (luteinizing hormone/choriogonadotropin receptor): involved in, ISS; IBA; IEA

Identifier: GO:0042700
Synonyms: luteinizing hormone signalling pathway
Parent terms: is a G protein-coupled receptor signaling pathway
